# Carnitine acyltransferases

Organism: Homo sapiens
Source: HGNC gene groups

References: PMID:40106976.

Members (2):
- CRAT (carnitine O-acetyltransferase)
- CROT (carnitine O-octanoyltransferase)

Further genes annotated to more specific terms (4):
CPT1A CPT1B CPT1C CPT2

Identifier: HGNC group 3695
Parent terms: subgroup of Choline/carnitine acyltransferase family
Child terms with annotated genes: Carnitine palmitoyltransferases (CPT) (4)
